Organism: Homo sapiens
Source: Harmonizome dataset GeneRIF Biological Term Annotations
Set type: biological term
Association: gene-biological term associations from literature-supported statements describing functions of genes
Measurement: association by literature curation

Genes (28):
CACNA1E, MED26, CFHR3, SOCS1, BLM, SPAST, CFHR1, CRYAB, PLG, KCNJ1, RHD, NPPB, APOBEC3G, MFN2, SOCS3, HSPB1, ATL1, GJD2, AHCY, CRYAA, AQP2, TACR2, GSTT1, POLL, RET,
KIF5A, SHOX, KCNK4

Set: exchanges
